hsa-miR-760
Homo sapiens, Harmonizome dataset TargetScan Predicted Nonconserved microRNA Targets

microRNA 760. microRNAs (miRNAs) are short (20-24 nt) non-coding RNAs that are involved in post-transcriptional regulation of gene expression in multicellular organisms by affecting both the stability and translation of mRNAs. miRNAs are transcribed by RNA polymerase II as part of capped and polyadenylated primary transcripts (pri-miRNAs) that can be either protein-coding or non-coding. The primary transcript is cleaved by the Drosha ribonuclease III enzyme to produce an approximately 70-nt stem-loop precursor miRNA (pre-miRNA), which is further cleaved by the cytoplasmic Dicer ribonuclease to generate the mature miRNA and antisense miRNA star (miRNA*) products. The mature miRNA is incorporated into a RNA-induced silencing complex (RISC), which recognizes target mRNAs through imperfect base pairing with the miRNA and most commonly results in translational inhibition or destabilization of the target mRNA. The RefSeq represents the predicted microRNA stem-loop. [provided by RefSeq, Sep 2009] (NCBI Entrez Gene Database, 100126348)

Link: http://www.targetscan.org/cgi-bin/targetscan/vert_70/targetscan.cgi?mirg=hsa-miR-760
Set type: microRNA
Association: target gene-microRNA associations predicted using nonconserved miRNA seed sequences
Measurement: association by computational motif search

Genes (498):
RHOJ, FGA, VPS45, SPATA31F1, SYCP1, POTEH, ATP5MG, POTEM, ZNF704, POTEG, NTRK2, BMAL1, ITPKC, CYP2C18, MACF1, TGFBI, BRCA1, IDO1, PRKG2, TM4SF1, EEF1AKMT3, GSDMA, ATP8B1, LPL, CLEC12B,
ZBTB37, GPR61, UBXN7, GDAP2, VSIG10L, KCNK17, GRHPR, EXT1, ROGDI, PCMT1, NXPE4, KHNYN, DLG3, ZNF41, RPL28, ECSCR, GOSR2, DZIP3, ATXN7, CIDEA, KCNJ4, FCGR3B, FOXC1, SPDL1, PLIN1,
DCSTAMP, AKAP12, FCGR3A, ZNF445, NUGGC, PAPPA2, DGKB, F9, FAM170B, ERVFRD-1, AKAP7, RSAD2, RBCK1, DCAF4, SMYD1, TMIE, WDR43, NECTIN2, DNAJC10, WDR4, BATF3, HMGA2, WNT1, LOC401052, TMEM183A,
TIMM13, STARD3, SERPINB8, NMNAT1, S100P, OR51E1, RNF8, TMEM106A, FNDC8, METTL9, HIPK4, EGR1, RAX2, FBXO16, SELENON, ITIH6, GPC6, CDH23, L3MBTL1, CYTH1, WDR93, GNA14, PLEKHJ1, YIPF1, BTBD10,
CDK20, STYXL2, TIMM29, FNDC4, ATF3, CD163, C1orf21, ARRDC2, AP1B1, CREB3L3, DOC2A, NAV1, HDGF, ZSWIM4, ZNF429, OSER1, UBL4B, ANKRD54, XIRP1, CENPA, FANCC, CAMKV, ZNF324, ATRN, SPINT1,
CACNA2D4, TMC1, UPP2, TJP2, RHO, FGF3, HTR4, PML, PIK3R5, C9orf152, CD68, ITPKA, NUTM2G, EPO, PDE8A, SPTSSB, KHK, CD22, KRT80, TRANK1, AUNIP, NDUFA10, DAO, DTX4, CGNL1,
TACO1, PODXL, PSME1, ZNF75D, ELOB, RPTN, MTRNR2L4, CHPF, TRMT13, CLBA1, GABBR1, SACK1C, PRKN, SLC25A53, ARMH1, TRIL, BNIP1, STARD7, SYNPO2L, SAYSD1, RNF123, ADAM33, KIF2A, TMEM94, VMAC,
ATAD3B, LMBR1L, AK5, SEMA4G, ASRGL1, CCNI2, NFRKB, NLE1, SYS1, P2RX6, ADIRF, RND1, SPG7, SPSB2, RCBTB1, GJA4, KHDC3L, PATE1, LRRC10B, SGO1, UBE2L6, GPR156, SLC2A11, MFSD2A, CYTL1,
ATN1, MED22, HS1BP3, WDR81, TP73, TMEM132C, C6orf89, KDM3B, ATAD3A, ARSD, MEOX2, MASP2, PCBP3, BORCS8, SLC25A42, CHRNB2, YME1L1, GUCY1A1, SLC9A9, CLEC5A, CPT1A, MARCHF4, RPGR, DUSP18, PCSK7,
SYNPO, CHIT1, ZNF707, GLT1D1, CHST10, LIMK1, CHMP1A, TIGIT, NCR3LG1, MAN1A2, ADAM29, SRPRB, HARS1, PVR, SCN3B, TBC1D13, KLC2, NOL12, LARS2, PPP1R18, ADAMTSL2, PTPN7, GOLPH3, RHBDF1, SHMT2,
TNS1, CA12, MANBAL, SEC14L4, MTNAP1, ATP5F1D, HECW1, TPM4, SLC2A4RG, TCF19, KLF15, GRID2IP, NCAN, PRELID3B, POLR3G, TSPAN14, SMTNL1, CDHR1, GINS2, LARP4, PROM2, NKAIN4, PRKX, NLRC3, GUCA1A,
DMBX1, CDT1, BMF, MCF2L, SH3PXD2A, RALGAPA2, TUBB1, PKDREJ, PTGDR2, JMJD6, ATG12, TELO2, RAB43, PKP2, KASH5, FAM174C, RIC8A, DDB1, STAC, PIK3CD, UPF3A, NKD1, PPM1F, MIGA2, NECAP2,
GDF9, DIO2, ANKRD11, GNRHR, MAP6D1, RNF24, ACSS1, KHDC4, EIF4H, TMEM218, ITGAL, CMPK2, BGN, SLC35G3, PABIR3, KRT76, EPHB2, TERF2, C5orf63, MCL1, SRRM1, ITIH5, DUSP4, POLE, HBEGF,
RAB9B, TMEM201, LINC01587, SPAG16, SLC22A11, ZC3H13, HIP1R, BTN3A3, CFAP410, C8orf58, FNTB, CSNK1E, FGB, NUPR1, EVPLL, GSK3B, ZNF599, JDP2, TRHDE, ARHGEF10, AGAP2, MYD88, NARF, PTAFR, CHURC1-FNTB,
PMEL, PSD2, SLC25A15, TOR3A, LMF1, ALMS1, CUL5, RNF121, SNX29, SNX22, DNMT3B, RPH3AL, ANO10, GMEB2, BTN3A2, GRIA3, CLCN6, TRIM14, TMEM132E, PIF1, MYORG, CRP, SLC39A8, GNB3, ACKR3,
LYNX1, ZNF341, ACTR1B, IMPACT, SPATA33, APOL6, ATG10, IL36RN, REXO1L1P, ATP6V0D1, PLEK, CAB39L, KCNS1, HES2, POFUT1, NUP58, SLC35A4, ANKRD1, CTSG, CISH, OVOL1, TNFAIP3, ISX, SCNN1A, TBX1,
RGPD8, ARHGAP19, RGPD4, SRPRA, RGPD6, ARMCX3, ITGB5, HRCT1, RGPD5, CCR1, WSB2, KCNC1, PDE4D, BRF1, ERVV-1, PYCR2, SPRYD4, ADAM12, SLC52A3, NCMAP, CPLX3, CNTNAP3, NUCLEOLIN, ARHGEF4, EME1,
TRMT10B, HS3ST2, SNHG28, SLC29A3, HM13, LMNB1, SGCD, MTSS2, YIPF6, CNTNAP3B, ZNF563, PPM1N, EVI2B, TEX22, FAXDC2, ZNF83, MYO1C, GDI2, ELAPOR2, NATD1, LSM12, ANAPC7, ARL8A, EGFR, NFATC2IP,
BOP1, LRRC32, AAR2, HOOK3, BACE2, RBBP9, ERICH3, SLC52A1, CERS2, LRRC2, ABCC6, PTPN20, ARIH2, PAIP2B, RNF26, CACNG1, KIF16B, OTUB2, TIMCC, RBP2, SLCO2A1, GRHL1, NFIB, NDRG4, HABP4,
UCN, JRK, ZMIZ1, MYO5C, SRD5A2, MAPKBP1, ZCCHC24, RAPH1, CHST14, FGF1, PSMA8, UQCC1, PRND, SMYD4, HTATIP2, WDTC1, TNS2, KRT10-AS1, MTHFR, ATXN7L1, ZNF667, ITGA5, GALNT10
